Organism: Homo sapiens
Source: Harmonizome dataset NURSA Protein Complexes
Set type: protein complex
Association: protein-protein complex associations by identification of protein in complex recovered using IP-MS
Measurement: protein complex by immuno-precipitation followed by mass spectrometry

Genes (263):
EEF1A1, MYBBP1A, PDCD11, CCT6A, HNRNPK, PATL1, YWHAE, MAP6, PRKDC, FYTTD1, ENAH, RBMXL1, RPS6, RANGAP1, DLD, PSME3, PRDX1, GTF2I, MYH9, TAF6, FASN, PCBP2, RPL17P39, DDB1, GCN1,
SF3B3, NOL9, SSBP4, NAT10, MSH6, TARDBP, EXOSC7, KHDRBS1, CHD4, RPL7A, RPL11, TOP2A, SPAG17, SF3B1, ALDOA, PCYT1B, PKP3, DHX9, NDRG1, HNRNPA1, TPR, SMARCA1, SFPQ, TUBA1B, PUM1,
HNRNPC, RBM39, TRIM56, CDC6, LMNA, MKI67, EXOSC6, PFKM, CLASP2, PDCD6, DDX52, ARL1, GAPDH, RPS3, HSPA9, RPL29, RPLP0, HSP90AB1, RACGAP1, PLOD3, EFTUD2, HSPA6, HNRNPM, DDX5, TOP1,
KIF23, ATG3, PYCR1, HNRNPA2B1, GLYR1, MATR3, ILF2, PPIB, INTS1, EIF4A2, SKP1, DNM2, ARFGAP3, SCAF11, HSPD1, H1-10, RANBP2, PARP1, HSPA1B, ENO1, XPO1, PUF60, RFC3, EEF1A2, RPL18A,
GOLGA4, BCL9L, RRM2, ZNF638, MDC1, CDC5L, HRNR, HNRNPR, CCT3, CNOT1, RPL21, U2AF2, HNRNPH2, RPL9, PDIA4, SAR1B, DDX31, HSP90B1, KEAP1, IGFBP3, POLDIP3, HSPA5, POLR1G, TOP2B, GTF3C1,
SEPTIN9, RPL19, TBC1D15, PLOD1, RPS3A, CAPG, RPL6, ELAVL1, CLASP1, DMAP1, SSBP3, RPS2, ARHGEF2, PHGDH, RPL3, NOP58, RUVBL1, HSP90AA1, PRKCSH, TUBB, PSMB3, RBM25, DYNC1LI2, NUP160, HNRNPAB,
CBR1, RBM14, HSPA1L, PRDX2, BCKDHA, H1-1, KIFC1, INTS4, RCN1, ZNF326, MAD1L1, EXOSC9, EIF2S1, NUMA1, PEBP1, HSPA8, ACTC1, PCYT1A, DDX3Y, TUBA3E, PNO1, FUBP1, DLAT, TAGLN2, DIAPH3,
RXRB, LMO7, UBA1, RBM28, PGK1, MED17, MOB1A, PCBP1, STIP1, LDHB, CKAP5, SNRNP200, SEPTIN2, NUCLEOLIN, DDX55, CBX3, HNRNPU, PDIA3, PTBP1, RPL18, RIC8A, ELP4, POP1, FEN1, VCP,
RPS9, BAG2, RPL15, WDR5, NELFA, WDR82, SMARCA4, DDX3X, ACAP2, RPL14, VIM, RFC2, SRFBP1, SHC1, NUP153, CCDC6, PTPRS, TUBB4B, API5, ANXA2, PDS5A, H1-3, PRKACA, HLTF, CSE1L,
MAGED2, RPL8, RBM33, AHSA1, ARF5, TCOF1, KCNRG, NOP56, NONO, COQ2, NPM1, RPRD2, DDX17, RIF1, DKC1, EXOSC10, ANLN, HNRNPF, CIZ1, DDX21, CEP97, CTTN, DBT, ACTB, EIF4A3,
ANXA1, GATAD2A, TKT, RPL13A, RAVER1, LDHA, FKBP15, WRNIP1, IQGAP1, NOLC1, MTA2, DSP, EEF1D

Gene set: BL990 (INCENP)
